# FEV1

Organism: Homo sapiens
Source: Enrichr library GWAS Catalog 2025
Set type: genes mapped to variants associated with a trait
Resource: https://www.ebi.ac.uk/gwas

Genes (148):
PHF13, BOP1, EML3, SUCLG2, AP3B1, CYFIP2, TBX3, TENT4B, MSRB3, PRDM11, SCARF2, EFEMP1, SPAG17, RIN3, RPUSD4, BTC, TNS1, CABLES1, SEMA3D, VRTN, BMP6, CCDC91, CHRM3, DENND2D, ADGRG6,
ASTN2, RMC1, MTCL1, NOL4L, RBMS1, ABHD12, DOCK9, DNLZ, SLC14A2, NR5A2, FGF18, IGFBP3, DEFB136, TNFSF12-TNFSF13, WWOX, AAGAB, VTA1, PRSS23, IFT54, PPP1R3B, KDR, SATB2, BCAS3, ARL15, RALGPS2,
BMP2, TRIP11, USP3, NNT, CAMK2G, STN1, PIK3C2B, MYPN, C1GALT1, GALNT12, DHDDS, MN1, MTHFSD, KCNS3, JMJD1C, JAZF1, SLMAP, IL33R, ARHGEF17, EYA2, HMGA1, ITGA1, ATAD2B, TSHZ3, UQCC1,
PKDCC, FAM227B, IVD, MCL1, IGF1, RASGEF1C, MECOM, FGF10, KIAA2012, THSD4, ARMC2, HTR4, FBXL20, FKBP4, NPNT, IER5L, ADRB2, RDH14, MAB21L4, TSEN54, RARB, QTRT1, CHAC1, CACNA2D3, SH3GL2,
PPP6R2, EEFSEC, RSRC1, CFDP1, SH3GL3, ASPSCR1, SPATS2L, IGF2BP2, IL27, ABLIM3, CDC123, FOXP1, NEXN, VAPA, QSOX2, LRMDA, GSTCD, BCHE, TBX5, WWP2, DCBLD2, HLA-DQB1, SLC2A12, CLDN7, PITPNM3,
TGFB2, ZNF184, SLC2A4RG, AGER, SKAP2, TARS1, NCOR1, HLX, ANKFN1, ADAM19, PSMB3, TET2, CDC5L, IGFBP5, PID1, IFT38, FAF1, AGMO, RAB5B, GLIS3, HSD17B12, MICAL3, GRIN2A
